Compound: sertraline
Species: Homo sapiens
Database: DSigDB
Evidence: ChEMBL activity

Targets (5):
- CDK1 (cyclin dependent kinase 1)
- CFL1 (cofilin 1)
- DRD1 (dopamine receptor D1): Potency 11220.2 nM; Potency 10000.0 nM
- JUN (Jun proto-oncogene, AP-1 transcription factor subunit)
- TP53 (tumor protein p53)
